Wilson disease
Danio rerio, Alliance of Genome Resources disease annotations

A metal metabolism disease that is characterized by excess copper stored in various body tissues, particularly the liver, brain, and corneas of the eyes.

Identifier: DOID:893
Synonyms: cerebral pseudoscleroses; cerebral pseudosclerosis; copper storage disease; hepatic form of Wilson disease; Hepatocerebral Degeneration; hepatocerebral degenerations
Parent terms: is a liver disease; is a movement disease; is a basal ganglia disease; is a metal metabolism disorder; is a Nervous System Heredodegenerative Disorders; is a Metabolic Brain Diseases, Inborn
Evidence codes: IEA electronic annotation

Associated genes (9):
- anxa5a (annexin A5a): marker via orthology, IEA based on Anxa5 (Rno)
- anxa5b (annexin A5b): marker via orthology, IEA based on Anxa5 (Rno)
- atp7a (ATPase copper transporting alpha): marker via orthology, IEA based on Atp7a (Rno) | implicated via orthology, IEA based on CCC2 (Sce)
- atp7b (ATPase copper transporting beta): implicated via orthology, IEA based on ATP7B (Hsa), Atp7b (Mmu), Atp7b (Rno), CCC2 (Sce)
- cp (ceruloplasmin): marker via orthology, IEA based on CP (Hsa), Cp (Rno)
- cyp27b1 (cytochrome P450 family 27 subfamily B member 1): implicated via orthology, IEA based on Cyp27b1 (Rno)
- hmgcra (3-hydroxy-3-methylglutaryl-CoA reductase a): implicated via orthology, IEA based on Hmgcr (Rno)
- hmgcrb (3-hydroxy-3-methylglutaryl-CoA reductase b): implicated via orthology, IEA based on Hmgcr (Rno)
- smpd1 (sphingomyelin phosphodiesterase 1): implicated via orthology, IEA based on Smpd1 (Rno)
